# hsa-miR-486-5p

Organism: Homo sapiens
Source: ENCORI (starBase), predicted sites supported by Argonaute CLIP-seq

Targets (992):
NONO, DNAJC19, RAB22A, RARA, HERC3, IL6ST, E2F3, IBA57, RAP1GAP2, BACE2, H3-3B, CEMIP, ZNF585B, SHANK3, CD2AP, MRFAP1, DCUN1D4, RORA, NAP1L1, SMG8, SMAD3, ABHD17B, ATXN7L3, GAPVD1, SLC16A2,
ZNF445, RIMOC1, PRRC2C, RFWD3, ADARB1, SLC7A2, STIM1, AFF4, TENT5B, SYT11, ATP13A3, MEAK7, UBE2S, SACS, EOGT, TMBIM1, AKIRIN1, ZFX, NFE2L1, ZBTB24, KLHL12, CEP350, FOXO3, KDM5B, PSMD1,
RPL15, ALG10B, AZIN1, RC3H2, IRF4, ZBTB39, VCL, TMX4, FOXP1, CHMP7, PNPO, RPL23, CENPF, RAB31, CDH13, CHP1, TIMCC, GRB2, FHIP2A, CUL4B, HAT1, CREB3L2, NAA20, SMURF2, SERTAD4,
PRRT3, HELLS, WSB2, FRAT2, GABRB3, TMBIM6, G3BP1, BIRC6, VHL, MXRA7, PSD3, COX11, NUP160, SGPL1, RAPGEF5, PUM2, PTBP3, SRSF4, ACTR3, RGS4, TLR10, DUSP6, MAP3K3, SREBF1, FAM91A1,
PDK4, HLF, ATP11A, ADAR, ARHGAP5, SGK1, GXYLT1, RBBP6, NSD2, ITGB8, TIA1, SESN2, ZFAND5, WDR6, OTUD7B, LPCAT1, MTSS2, PSD, MMP3, POGK, CHD1, CTH, ZMYND8, CAPRIN1, SOCS3,
TLE3, CTSS, TRIM36, NLE1, UBE2A, TRIM65, BNIP3L, ANP32A, PDGFRB, BICD1, ABCA1, HECA, FOXN2, VPS37B, MAP3K7, BCAP31, MFAP3, TFAM, AFDN, AC009879.3, MAMDC2, ARAP1, CCDC137, EPB41L5, PPP6R3,
MXI1, GOLGB1, TRAPPC12, NID1, SRF, PYCR2, RBFOX2, EPHA3, SMARCAD1, CASQ2, MAP4K4, MIDEAS, PPP1R15B, DNASE1L1, DOCK3, PRRX1, CNPY3, NPR3, STON1, STK10, POU2F1, ENDOD1, JARID2, ARL6IP1, UNC13B,
YOD1, LRRC47, TXNIP, CADM2, TMEM33, ELOVL2, VEZT, LMAN2L, CNN2, LIN54, ATF7, CDK1, CRLF3, ZNF543, ATL3, DDX17, ST6GAL1, TSPAN13, EIF1AD, FOXO1, MAU2, M6PR, MAP1B, ZZZ3, DNAJB1,
TIGD5, MAVS, STAU1, VPS4B, CHMP1B, PHLPP2, JMJD1C, TULP4, PTAR1, SEMA4C, URI1, SYAP1, ERBIN, EZH1, RPRD1A, MTCH2, MINPP1, SIM2, GTPBP1, MYBL1, UBE2L3, STX3, HINT3, CHD2, FHDC1,
TMEM43, RNF125, SMAD2, SLC30A6, DYNLL1, IDH1, RBL1, FANCA, NR4A1, UPF3B, RPL28, PTPN12, ALDH7A1, ACLY, HIGD1A, SLC4A7, FNBP4, POGZ, KBTBD2, IST1, NEK2, ZC3H10, CCP110, ACSL6, DIDO1,
PM20D2, TMEM120B, CCDC85C, AP001931.2, APAF1, UBE2I, ZDHHC22, LRATD1, FAM13B, SUMO3, GUCD1, RGMB, AC099850.2, ACTR2, PCBP4, BRD1, PHLDA1, UBE3C, CSNK2A1, TCP11L1, VGLL4, SEPTIN8, EXOC5, LIN7C, GPI,
ETS2, DST, BCLAF3, RBSN, TRIM2, ZNF367, EVI5, PTEN, SLC7A1, LYPLA2, NLK, VOPP1, PPP6C, CPEB4, SPTLC1, PRRG4, BLOC1S5, ZNF652, ANKRD52, KLHL21, FAM234B, RHBDF1, ACAP2, FAM217B, WDR82,
SSU72, SOD2, RFFL, COX18, DERL1, SFXN1, RALA, CEP170B, FNBP1L, AK2, CDK6, TOLLIP, EIF2AK2, SUMF2, PFKFB2, SLC44A2, CBX5, SORBS2, SV2A, ZNF395, CLTC, MTHFD2, EDEM1, PSMC6, DLG1,
MYO5A, PSME3, GET3, TANC1, SRPK1, FNDC3B, FKBP1A, NFAT5, PBRM1, NUDT11, MED1, DCAF12, SEPTIN7, SUZ12, ARF6, RAP1B, SEC24C, PIM2, PCGF3, MRI1, PANK3, STK4, TACC1, GPAT3, BRWD1,
RTN4R, UBFD1, ANTXR1, SPRED1, ZIC5, GIPC1, TSC22D2, TMED4, DDHD2, MRPL32, COX15, NRF1, UBN2, RPS6KB1, TBC1D9, METAP2, TOB2, G3BP2, JRKL, KIAA1671, CD47, DICER1, TTC31, DCBLD2, RAB7A,
GOLM1, PLAGL2, MDM2, CHMP4B, ZNF207, MTCH1, ELL2, GPR132, SDE2, ARL6IP6, ABHD2, VXN, CXCR4, EPHA4, SENP5, CBL, MMGT1, SNX33, PLCG1, ZNF302, ATPAF1, MAGI2, DUSP5, GOLGA3, TTC5,
DKK3, PHF12, ZC3HAV1, SRSF3, CPOX, PITPNB, SMCR8, GABPB2, CPSF7, TOB1, UBE2J1, STEAP2, TFRC, IFNAR1, UBL3, FSTL1, SMARCD2, EIF4A2, FSD1L, XPOT, RBPJ, TNPO1, KLHDC10, MIER3, GINS1,
PITPNA, PIGT, CCDC59, SDCBP, PHF10, RSL1D1, RCC2, ZDHHC17, MIER1, CARMIL1, CYB5R4, IRF2, TMED10, TMX1, SNRPD1, PDE4A, TNFRSF10B, DMTF1, NUCKS1, HSPG2, RAB14, CEBPZOS, KIF1B, FASTK, RAD23B,
PAFAH1B1, TMEM128, CCDC117, PSMA1, ATL1, USP36, LIF, TRUB1, NME1, NETO2, STARD4, MFHAS1, PEAR1, GSPT1, KIAA0513, AC005154.5, IGSF3, EGR3, NCBP2, ARGLU1, DPYSL2, MSI1, NR2F1, CTBP2, E2F7,
PGAP1, CADM1, PLEKHA2, MOB1A, SKA2, GSR, SURF4, PABIR2, EMP1, AMER2, CREBRF, SACK1D, TMEM245, ILRUN, ZNF587, TRAK1, XIAP, TMED2, MAPRE1, MDM4, ATP5MJ, ETS1, RRAGC, NT5DC1, HMGXB4,
STK26, CDKN2A, ARLN, NEDD4, MDH1, CRKL, CBLL1, GRIA2, KPNA4, SYNJ2BP, PPM1B, MARK1, TAF1C, TRRAP, ZNF37A, CCT5, SMURF1, ARL8B, LONRF2, LRPAP1, EGFR, SOX4, RTN3, TAF8, LRRC14,
TFAP2C, CNOT6, CERCAM, RPL5, FNIP2, SFXN2, RBM12B, IRGQ, SH3PXD2A, SEL1L3, GAB2, SLC17A5, FBXO11, RAD51B, EFNA1, BUB1B, DSTN, PGR, HNRNPA0, NUFIP2, SCML2, INPP5B, CYB5R5, ELOVL7, UBXN2B,
FOXJ2, SCN9A, GATD1, GGCT, PRDX1, GPX8, LSM14B, AC004223.3, RAB21, PIM1, TAX1BP1, N4BP2L1, CMTM6, SAR1B, ZNF805, RGL1, HSPA13, ATF5, MBNL3, ELOVL1, TMEM181, CHD7, FBXL5, PANX1, ZNF644,
CPSF2, NREP, TMEM106B, NUDT21, SLC38A1, PSPH, RBM12, CACUL1, POLR1C, CNNM4, RBM8A, HSD17B12, DYNC1H1, SEMA5A, TET3, TXNDC15, TES, PIK3R1, MYO10, KHNYN, AGPAT5, ZNF772, SYPL1, ELAVL2, PLAT,
PPP3CB, ST6GALNAC6, DLG5, RAP1GDS1, DPP8, AFF3, PGS1, CAPZA2, BTAF1, SLC31A2, CSDE1, DCP1A, FOXF2, UBE2E1, ID4, RHOC, ZC3H4, CELF1, NOLC1, MBTD1, MDFIC, ANGEL2, CNTN1, MAPK6, GALNT7,
CYBRD1, HPCAL1, CYB5D1, PLPBP, VEGFA, VCPIP1, RAPGEFL1, CHAC1, CD151, CAMK2N1, PIM3, ACSL4, ITGB1, IGFBP2, DENND6A, GLYCTK, GNG7, EHD4, GFPT1, SERPINE1, RCHY1, E2F5, GLCE, DYRK1A, PCBP2,
NIPA1, TUBA1A, RRP1B, ACTB, SNU13, ANKH, DNAJC10, SRSF2, GSK3B, TMEM170B, RNF150, ARHGAP1, MAST3, DVL2, KATNAL1, FYTTD1, LARP4B, SLC30A7, NPLOC4, ZBTB4, DBT, UHMK1, ZBTB44, HOXA10, RPL13A,
CLN6, PPHLN1, RALGPS2, DGCR8, DTX3L, PHACTR4, PRKD3, METTL2B, PURB, PDE3A, ZFHX3, MAT2A, SGTB, SLC25A22, FGF5, RHOBTB1, NMT1, TANC2, SPIN1, CHRNB2, SCRN1, MED22, PDZD2, SEC14L1, NFATC2IP,
SLC1A2, GNAI2, TIPRL, YWHAG, PHIP, PNRC2, MARK3, SNAP23, CELF2, UBL4A, IPO7, ANKIB1, ITPRIPL2, TIMP2, KDM3A, STAT3, MRTFB, FLRT2, TM9SF3, HP1BP3, DCP2, LGI3, GIGYF2, GRPEL2, ALDH6A1,
ZNF561, ZWINT, PRPS2, UBE2D3, LCA5, CNOT11, STK17B, EFR3A, GLS, SNRPB, ARSK, TMTC1, SYN2, SOCS5, TRIM37, ARID1A, CELSR3, CD59, EP300, SUN1, NUP58, IREB2, GRAMD2B, EPSTI1, TXNL4A,
MTHFR, TM2D2, SLC5A3, MGLL, PTPA, EDRF1, TMEM126B, USP22, GOLIM4, NUDT19, TOR1B, RXRA, GORASP2, EDNRA, MYBL2, TNRC6A, ZNF518B, IFNAR2, SREK1, SELENON, MYLK, NPNT, ANKRD12, TULP3, UCK1,
ZNF655, FAR1, PDIK1L, MPZL3, CTNND1, CDC42SE2, PRKAB2, GPT2, SIAH1, HSPB8, ZNF451, GNS, EPB41L1, LMTK2, YES1, AFAP1, PDHB, EIF2S2, WWC2, STT3B, DDX3X, RTL6, DNAJC9, FAF2, MMACHC,
FBN1, NR1D2, SLC10A7, GRIN3A, GNPNAT1, PDXK, GID8, ONECUT2, RICTOR, CSF2RB, CHID1, GAD1, ZNF689, NFATC1, ZNF827, NELFB, SACK1H, ZC3H14, ZMIZ1, ZNF770, TNRC6B, AHDC1, WAPL, MARS2, EPS8L2,
TRIM23, ARCN1, ISCA1, AQP3, TBX2, SLC30A4, UBR7, NDUFS1, EI24, EIF1, PCBD1, NAPB, ZHX1, GALNT10, RELL1, CBFB, MLXIP, MKI67, TMEM64, MAPK1, ARHGAP12, SMOC1, ITGB5, RREB1, TFPI,
EIF3F, CAV2, SERTAD2, STK38L, SAT1, OTUD3, MRPL35, SRSF1, ERBB3, GLI2, ZNRF2, PPWD1, WDFY3, DLAT, ZNF365, BET1L, ZNF273, CD44, ZNF747, SLC7A5, GOLPH3, NRCAM, GRHL2, WSB1, NR2C2,
POLR2K, ID3, IPO4, TSPYL4, TIMMDC1, AP3M1, NCKAP5, KLF3, H2AZ2, SOAT1, ADNP, ZDHHC20, MMRN1, NOL9, LTBP2, EIF4E, IGFBP5, DMPK, ZNF148, TSLIG3A, COPS7B, STX16, INPP5K, CCND2, STMN1,
KIDINS220, MED4, MRPS11, BTBD3, RAP2A, MTMR6, TRIB2, ADIPOR2, RPSA, ADAMTS5, CSNK1G3, CENPX, RAD51AP1, ALDH1L2, PAK2, LRP12, API5, ADGRA2, CCL22, PPFIBP1, C1orf198, ERO1A, FAM168B, OAS2, UBE2N,
RAB11FIP1, YAP1, EPB41L4A, XPC, LITAF, HAS3, FRMD6, ADAM19, CBX6, EIF3L, XIRP2, ATM, SQSTM1, PPP1CB, HAUS3, CLCC1, RNF145, MAP4, SP1, LATS1, ASXL2, PCGF5, ZNF250, ZNF493, EMP2,
TMEM200B, STK35, HDHD2, TRNP1, AHCY, ANKRD13A, MOB4, PATL1, RBAK, ARL6IP5, NCEH1, ATRN, AL157935.2, SFRP1, SON, NUP50, EIF2S3, BCAS2, PRP4K, CAMKV, ZDHHC21, PRXL2C, ZBTB8A, TENT4A, FAM20B,
CASP2, TBC1D20, SLC44A1, PLEKHA1, FOXA1, HECW2, ZNF708, GDI2, ARID2, GOLM2, TRAPPC6B, GNB2, ARID4B, MAPKAPK2, S1PR2, ABL2, ZNF268
